# methylmalonic aciduria and homocystinuria type cblC

Organism: Homo sapiens
Source: GenCC gene-disease validity submissions

Genes (2):
- MMACHC (metabolism of cobalamin associated C): strong (autosomal recessive, Ambry Genetics); definitive (autosomal recessive, ClinGen) PMID:16311595 PMID:16963011; strong (autosomal recessive, Labcorp Genetics (formerly Invitae)) PMID:277400 PMID:16311595; definitive (autosomal recessive, Myriad Women's Health); 4 more
- PRDX1 (peroxiredoxin 1): strong (autosomal recessive, Labcorp Genetics (formerly Invitae)) PMID:29302025

Identifier: MONDO:0010184
